Transcription factor: PTPN18 (protein tyrosine phosphatase non-receptor type 18)
Species: Homo sapiens
Database: TFLink, small-scale evidence

Targets (3):
- MYC (MYC proto-oncogene, bHLH transcription factor): inferred by curator [TRRUST]; PMID 29087512, 12734418
- RB1 (RB transcriptional corepressor 1): inferred by curator [TRRUST]; PMID 29087512, 12734418
- TP53 (tumor protein p53): inferred by curator [TRRUST]; PMID 29087512, 12734418
